Relations of Homo sapiens NUDT2 in curated interaction databases, through Pathway Commons

NUDT2 interacts with ANKRD22 (BioGRID) [PMID 33961781]; CTBP2 (BioGRID) [PMID 30585266]; DDIT4L (IntAct/BioGRID) [PMID 32296183]; DPH5 (BioGRID) [PMID 35831314]; DPP9 (BioGRID) [PMID 35831314]; ESR2 (IntAct) [PMID 25604459]; HNF4A (BIND) [PMID 14988562]; INS (BioGRID) [PMID 32457219]; LRRK2 (IntAct) [PMID 31046837]; MCM6 (IntAct/BioGRID) [PMID 25416956]; ONECUT1 (BIND) [PMID 14988562]; PLEKHF2 (IntAct/BioGRID) [PMID 32296183]; TRIM67 (BioGRID) [PMID 36215168]; VCP (BioGRID) [PMID 29540532].